# layer 4 of PRh-Ect

Organism: Mus musculus
Source: Enrichr library Allen Brain Atlas
Set type: genes expressed above or below the brain average in a brain structure
Resource: http://www.brain-map.org/

Up-regulated or higher (301):
A2ml1, Abtb1, Acvr1b, Adam17, Adamts9, Adcy8, Adgrg2, Ager, Akirin1, Aldh1b1, Alg6, Ambra1, Ammecr1l, Anapc7, Angpt1, Angptl7, Ankrd6, Ap1g1, Apbb1, Arap3, Arfip2, Arhgap26, Arid4b, Arl8b, Armc9,
Atp13a1, Atp6v1e2, Aurkb, Aven, Baiap2l2, Barx2, Baz2a, Birc2, Bltp1, Bmal2, Bmp8a, Bnip1, Bnip3l, Brd9, Bysl, C12ORF57, C20ORF195, C20ORF27, C4ORF33, C6ORF141, Cand2, Casp4, Casp7, Castor2, Ccdc59,
Ccdc70, Ccdc86, Cd44, Cd6, Cd68, Cdh20, Cdt1, Cdyl, Cenph, Cfap52, Chek1, Ckap2, Cldn8, Cldn9, Clec1b, Clk1, Cnnm3, Cnrip1, Colgalt1, Coq4, Cpsf4, Cpt1c, Creb3, Crk, Cryzl1,
Csf3r, Cyb561d1, Ahrr, Cytl1, Dab2ip, Dbt, Ddx19a, Ddx25, Ddx42, Ddx54, Dnaja1, Dnajc21, Dpy30, Dusp26, Eci2, Eeig1, Efhd2, Eif2ak4, Eny2, Erap1, Esrp1, F7, Fancd2, Fancg, Fbf1,
Fbln2, Fbrs, Ferd3l, Fetub, Flywch2, Fndc3a, Fyb2, Gimap8, Gjb2, Glis1, Gmpr2, Gng12, Gnpda2, Gosr1, Gpcpd1, Gpd2, Gpkow, Gpr35, Gpr61, Grm2, Grm3, Gtf2h4, Gtpbp1, Hectd2, Hic1,
Hif1a, Hmgcr, Hps3, Hs6st3, Hsd17b6, Htr1a, Ift172, Ihh, Il1rapl2, Ints3, Irak1, Irf6, Irgq, Irx6, ISY1-RAB43, Jam3, Kcng2, Elk3, Kdg4, KIAA0226, Kpna3, L3mbtl3, Lhfpl1, Lhx2, Lhx4,
Lima1, Llgl2, Lrit2, Lrp3, Lrwd1, Lyar, Maco1, Man2b1, Mcm7, Mdfic, Men1, Hgf, Mindy4, Mios, Mkln1, MORC2, Mybbp1a, Myl6, Myo9b, Nap1l3, Ncaph2, Ncoa2, Ncoa5, Ndst1, Nfyb,
Nudt14, Otol1, P2ry6, Patz1, Pawr, Pcdhac1, Pcf11, Phf1, Phgdh, Phyh, Pik3r5, Plaur, Podnl1, Polr1d, Polr1h, Polr3h, Ppid, Ppp6c, Prpf38a, Psd3, Psma5, Psmg3, Ptcra, Ptf1a, Ptgr2,
Ptp4a2, Ptprk, Ptrh2, Purb, Rab20, Ralgapa1, Rbck1, Rbm14, Rbm19, Rbm39, Rce1, Rell1, Rgs3, Rhbdf1, Riok3, Rnf130, Rp9, Rprd2, Rpusd1, Rundc3b, Rxfp1, Ryk, Sarnp, Sars2, Satb1,
Scn11a, Sec16a, Sec22a, Septin1, Sfmbt1, Sh3gl3, Siglecg, Slc14a2, Slc17a5, Slc18a1, Rfc1, Slc1a2, Slc30a4, Slc30a7, Slc35a4, Slc49a4, Slc4a10, Slx4, Snrnp25, Snx12, Snx5, Sp4, Spaca4, Spata24, Spink5,
Ssr2, Ssr4, Ssu72, Stard6, Stmn4, Strc, Stub1, Syt13, Taf9, Tent2, Terf2ip, Tfpt, Tgfb3, Thpo, Thsd7b, Timm8b, Tmem11, Tmem185a, Tmem9, Tmie, Trpc5, Trps1, Trpv6, Tslp, Tut1,
Ubap2, Ubash3a, Ube2q1, Ubiad1, Usp10, Usp24, Usp34, Usp36, Vps37a, Wars1, Washc3, Wdr33, Wnt9a, Xab2, Yju2, Ykt6, Yme1l1, Zbtb34, Zc3h14, Zcchc7, Zfp366, Zfp512, Zfp652, Zfp655, ZNF648,
ZNF790

Down-regulated or lower (300):
Dynlt5, Fkbp9, Dock8, Nsun7, Dio1, H1f6, Slc35e1, Slc39a12, Acmsd, Gstcd, Cela1, Or52b2, Adamts6, Mbl2, KIAA0040, Cd5l, Rubcnl, Mael, Ddx3x, Rab3il1, Myh13, Ift122, Slc33a2, Syngr4, Pcbd1,
Kctd19, Krt34, Ier3ip1, Inca1, Tmem53, Prrx2, Nfatc1, Pdik1l, Cryba2, Tktl1, Cdk5r1, TAS2R60, Lamp2, ZNF205, Dtl, Immp2l, Rrh, Get4, Srpk3, Prss41, Pkia, Kirrel2, Ppargc1a, Fastkd3, Hes3,
Pkd2l2, Slc28a2, Eif6, Phex, Fibp, Ufc1, Teddm1a, Asb1, Insl6, Mapk6, Pstpip1, Rsu1, Brix1, Slc25a15, Ctns, Wdpcp, Slc11a1, Slc6a4, Fbxo36, Tfap4, Cyp2e1, Palb2, P2rx6, Ahsg, Ift70b,
Tmc2, Tchp, Cyp51, Nckap5, C14ORF39, Gbp6, Hvcn1, Slc35a3, Trim9, Chaf1a, Npbwr1, Cited2, Slc24a4, Pcolce2, Reep4, Tomm20, Slc30a10, C8ORF58, Krcc1, Mmel1, Wdfy4, C2, Ptbp2, Exosc1, Lpar5,
Zscan10, Nans, Plce1, Fpgs, Adat1, Cox16, Rai1, Tkt, C15ORF26, Peli2, Rassf9, Trim31, Otor, Rhbdd2, Stk31, Napepld, Dscc1, Uqcrq, Tcl1, Ap4m1, Cacna1c, Cep63, Dlec1, Prpsap2, Nup58,
Slc25a34, Slc5a9, Tada2a, Rgs9bp, Rfx6, Adam11, Slc5a8, Ppy, Dgka, Sdc4, Samhd1, Mmp27, Ttpa, Sall4, Dynlt2b, Rab13, Mrps11, Ppp4r1, Gp1ba, Ano1, Gpx7, Lgsn, Ap1s3, C16ORF52, Slc16a8,
Cma1, Igf2bp1, Itga9, Telo2, Kyat1, Pkd1l2, Slc25a24, Ebf3, Or10s1, Paqr6, Ddb2, Txnrd3, Wdr25, Or10a2, Otop3, Nrg4, Guca1a, Lpo, Ovgp1, Pabpc4, Lcn9, Sfxn2, Sephs1, Anxa9, Zfp263,
Srd5a2, C1galt1, Tmf1, Capn9, Pld5, Fscn3, Ostc, Zswim5, Mob3b, Klhl32, Gp2, Renbp, Pcca, Amacr, Onecut1, Riok2, Masp2, Loxl4, Neu2, Zfp560, Dnmt3b, Glb1l, Tmem185b, Ston2, Tex11,
Vcl, Prdm14, Serp1, Gng7, Styxl1, Antkmt, Znrf4, Rnf216, Pate2, Lrrc23, Uqcrc2, Batf3, Sfr1, Dhfr, Clec4d, Rhoc, Calr3, LOC102723903, Or1m1, Msl1, Ugt2a3, Nxnl2, Il27ra, Ddx3y, Flt1,
Bhlhe23, Nfib, Gpat3, Pwwp3a, Impg2, Sfswap, Adgre5, Tas1r3, Ctss, Hydin, Pex3, Atad5, C6ORF163, Usp50, Morn3, Ap2a1, GZMH, FAM127A, Tor1b, Gls, Pole3, Pdgfrl, C5ORF46, Pknox1, Cblif,
Tnfsf13b, Golgb1, Sema7a, Klf1, Il36b, Mefv, Cldn10, Chrna3, Pik3r4, Lrrc20, Frrs1, Gtpbp10, Or52h1, Atp2c1, Ampd3, Col4a5, Fbxo28, Eppin, Synpo, Ms4a7, Or10j5, Nr3c1, Slc4a9, C20ORF141, Pank2,
Zfhx3, Greb1, Cdhr4, Mmp7, Ctsk, Tas2r142-ps5, Adam28, Poc1b, Avil, Pi4k2b, Trp53rkb, Nanp, Usp42, Tlr6, Trim50, Ly6g6d, Polr2b, Tspan7, OR1L6, Spag6, Trpm3, Adgrb3, Lrrc69, Fgf3, Sim1
